Organism: Homo sapiens
Source: Harmonizome dataset HMDB Metabolites of Enzymes
Set type: metabolite
Association: protein-metabolite associations by manual literature curation
Measurement: association by literature curation

Genes (34):
- APOA1 (apolipoprotein A1)
- APOA4 (apolipoprotein A4)
- APOA5 (apolipoprotein A5)
- APOB (apolipoprotein B)
- APOC3 (apolipoprotein C3)
- APOE (apolipoprotein E)
- CD36 (CD36 molecule (CD36 blood group))
- CEL (carboxyl ester lipase)
- CES1 (carboxylesterase 1)
- CETP (cholesteryl ester transfer protein)
- CPT1A (carnitine palmitoyltransferase 1A)
- CPT1B (carnitine palmitoyltransferase 1B)
- CPT2 (carnitine palmitoyltransferase 2)
- DGAT1 (diacylglycerol O-acyltransferase 1)
- DGAT2 (diacylglycerol O-acyltransferase 2)
- LIPA (lipase A, lysosomal acid type)
- LIPC (lipase C, hepatic type)
- LIPE (lipase E, hormone sensitive type)
- LIPF (lipase F, gastric type)
- LIPG (lipase G, endothelial type)
- LPL (lipoprotein lipase)
- MGLL (monoglyceride lipase)
- MOGAT1 (monoacylglycerol O-acyltransferase 1)
- MOGAT2 (monoacylglycerol O-acyltransferase 2)
- MOGAT3 (monoacylglycerol O-acyltransferase 3)
- MTTP (microsomal triglyceride transfer protein)
- P4HB (prolyl 4-hydroxylase subunit beta)
- PLB1 (phospholipase B1)
- PNLIP (pancreatic lipase)
- PNLIPRP1 (pancreatic lipase related protein 1)
- PNLIPRP2 (pancreatic lipase related protein 2 (gene/pseudogene))
- PNPLA3 (patatin like domain 3, 1-acylglycerol-3-phosphate O-acyltransferase)
- PNPLA4 (patatin like domain 4, phospholipase and triacylglycerol lipase)
- SLC27A1 (solute carrier family 27 member 1)

Set: TG(22:1(13Z)/22:6(4Z,7Z,10Z,13Z,16Z,19Z)/22:2(13Z,16Z))
Link: http://www.hmdb.ca/metabolites/HMDB51891
